GO term: peptidyl-lysine desuccinylation
Species: Danio rerio
Database: Gene Ontology annotations
Description: The removal of a succinyl group (CO-CH2-CH2-CO) from a succinylated lysine residue in a peptide or protein.
Identifier: GO:0036049
Parent terms: is a peptidyl-lysine modification; is a protein desuccinylation
Aspect: biological process
Evidence codes: ISS sequence or structural similarity

Genes annotated directly (1):
- sirt5 (sirtuin 5): involved in, ISS
